# neurotrophin receptor binding

Organism: Bos taurus
Source: Gene Ontology annotations
Aspect: molecular function
Evidence codes: IEA electronic annotation

Binding to a neurotrophin receptor.

Genes annotated directly (1):
- NTF3 (neurotrophin 3): enables, IEA

Further genes annotated to more specific terms (4):
- FRS2 (fibroblast growth factor receptor substrate 2)
- EFNA5 (ephrin A5)
- GRB2 (growth factor receptor bound protein 2)
- PLCG1 (phospholipase C gamma 1)

Identifier: GO:0005165
Parent terms: is a cytokine receptor binding
Child terms with annotated genes: neurotrophin TRK receptor binding (4)
